# ACAT2

Organism: Homo sapiens
Source: miEAA, NPInter mature

microRNAs (43):
hsa-miR-5590-3p, hsa-miR-409-5p, hsa-miR-129-5p, hsa-miR-22-3p, hsa-miR-92a-1-5p, hsa-miR-409-3p, hsa-miR-103a-2-5p, hsa-miR-431-5p, hsa-miR-2053, hsa-miR-30e-3p, hsa-miR-301b-3p, hsa-miR-363-5p, hsa-miR-92b-3p, hsa-miR-142-3p, hsa-miR-224-5p, hsa-miR-944, hsa-miR-25-3p, hsa-miR-93-3p, hsa-miR-323a-3p, hsa-miR-29a-3p, hsa-miR-4782-5p, hsa-miR-382-5p, hsa-miR-136-3p, hsa-miR-4295, hsa-miR-301a-3p,
hsa-miR-15b-5p, hsa-miR-129-2-3p, hsa-miR-129-1-3p, hsa-miR-372-3p, hsa-miR-4326, hsa-miR-452-3p, hsa-miR-30d-3p, hsa-miR-874-3p, hsa-miR-367-3p, hsa-miR-410-3p, hsa-miR-744-3p, hsa-miR-501-3p, hsa-miR-454-3p, hsa-miR-33a-3p, hsa-miR-219a-5p, hsa-miR-186-3p, hsa-miR-3666, hsa-miR-30b-3p
